# KLF17 (KLF transcription factor 17)

Organism: Homo sapiens
Source: ChEA3 tissue library, lung
Content: genes co-expressed with the factor in samples of this tissue

Co-expressed genes (300):
PRMT8, SNX29P2, RP11-805L22.2, CFAP97D1, CYP17A1, SLC13A5, AOX2P, A1BG, LRRC10, ZBTB8B, ELOCP3, RP11-362F19.2, SPC25, ZNF321P, ATP5MGL, SCN3B, GLDCP1, KIR3DX1, RP11-74M13.4, SLC9B1, RP1L1, KCNJ14, OPRM1, DMC1, FBXO24,
ZNF169, RP11-583F2.1, RP11-306I1.1, WNT9B, ABCB11, TARS2P1, TCF23, CCDC27, SLC36A2, GYG2P1, MLANA, ZNF665, AC009977.1, KRT18P26, RPL3L, PINLYP, CCDC83, ZNF844, FER1L5, DHODH, RP11-231P20.2, FAM135B, RP11-515E23.1, RP11-52B19.10, CTC-281F24.3,
CALN1, ZNF527, GARIN2, ZNF793, RPL23AP44, SAMD7, DMGDH, EFCAB11, RP11-486A14.1, CDKL5, LPO, TERF1, TUBBP6, SLC9A7P1, ALDH1L1, AOX3P, AC010412.1, AC022405.1, ZNF556, WTAPP1, RP13-383K5.4, TRIM73, MT1HL1, LRRTM4, XKR9,
NACAP8, FBXO48, AC008565.1, FAM221A, STKLD1, CTAGE16P, MCF2L2, ZNF766, AC063976.7, TSPYL6, BPIFC, CACNG8, KRT25, CTXN3, AC004813.1, CLEC3A, SLCO1A2, AL049794.1, NANOG, C2orf81, CEP43, ZNF396, MTCO1P6, PDE12, PCDHB11,
TRPV3, TECRL, ZNF19, RP11-54C4.2, TRPM3, TIAM2, OR7D2, RP11-638O6.1, CFAP92, RP1-76C18.1, RPS26P56, SLC30A4, MTND4P13, ATP5MC1P8, RP11-38O23.7, CTD-2410N18.1, RP11-533F5.2, AC104297.1, MTND6P13, AC004980.10, RP4-631H13.4, RP11-32A1.2, TUBBP9, TBC1D27P, RPL36AP10,
ZNF470, RP11-63P12.2, GOLGA6A, ZNF568, RP11-539G18.1, ADCY2, ATP5MKP1, RP11-307A17.2, TTC7B, RP11-383J24.2, GPALPP1, BHMT, AC069154.4, RP11-226E21.4, DRC8, PDE6A, ZAN, RPL21P107, IGSF1, FTLP15, AC156455.2, NSUN4, NPFFR1, CYP1A2, DNM1P46,
CPT1C, SLC52A1, PKD1L2, CABP4, TTBK2, RP11-308D16.2, PSMD9, PSPN, RPS6KL1, KCNH6, ABHD12B, AC006014.7, ZNF383, RPSAP5, MRRFP1, SLC28A2, MTCO3P21, FRRS1L, SLC7A13, ZDHHC15, AC079355.1, EYS, RPL31P2, DNAH8, KIF6,
NIBAN3, RPL12P32, MRLN, SHC4, ZNF705G, KCNMB3, RP11-448G4.2, FAM153B, TRAPPC2B, CHP2, HERC2P5, TCP10L3, C4orf36, RPS2P35, TSLIG3C, GADL1, HERC2P8, RGMA, RP11-526A4.1, ZNF890P, AIRE, SYNPO2L, DUX4L26, SLC51A, FAM9C,
OR4A14P, PCDH15, ZNF329, MTRFR, STK31, MED31, REDIC1, SSUH2, ZP1, ZNF519, ZKSCAN3, INO80C, ABRAXAS1, MGAT4C, GOLGA8CP, PRSS40A, PLEKHD1, RNASE10, OR7E43P, NDUFB5, RP11-402K9.1, MAB21L3, RPL21P65, RP11-465B22.3, MYH7B,
COX6B1P4, ZNF713, RP11-4M23.4, DRD5P2, C12orf60, RP11-956J14.2, FCRL2, GRAMD4P7, CTCFL, FOXL2NB, AC093107.7, EPHA10, LCN15, NPHS1, LRRC57, RP11-455G16.1, RP11-192H23.4, PATE4, RP11-809N15.3, ZNF785, MROH7, PCDHA4, PPP5D1P, SLC14A2, RP11-266I3.1,
C1orf167, RP11-386G11.11, CRX, ZNF480, RP11-40H20.5, AL356289.1, ANKRD30BP2, ZNF726, HYKK, RP5-1068B5.1, ZNF225, TPTE2P2, AC011242.5, CA5A, XAGE5, LDHAL6CP, DYNAP, GLIPR1L2, CRYBB2P1, SLC26A8, AP1M1, HSD17B2, ZNF99, LINC02898, MYO15A,
TMEM266, ABCC13, RPS6KA5, MS4A4E, GRIN2B, PFKFB1, SENP8, RGSL1, CFAP418, AC073333.1, OR7E39P, KIAA2012, ALG11, ZNF714, RP11-290L7.5, RDH16, TYRO3, CACNA1S, CCDC122, CTD-2554C21.2, RP5-1000K24.2, GSG1, RP11-551L14.4, TBC1D32, RP11-416L21.1
